Organism: Danio rerio
Source: Gene Ontology annotations
Aspect: biological process
Evidence codes: IBA biological aspect of ancestor; ISS sequence or structural similarity

Genes annotated directly (5):
- cenpf (centromere protein F): involved in, IBA
- sack1d (scaffolding CK1 anchoring protein D): involved in, ISS
- si:dkeyp-115e12.6 (si:dkeyp-115e12.6): involved in, IBA
- spice1 (spindle and centriole associated protein 1): involved in, IBA
- ndc80 (NDC80 kinetochore complex component): involved in, ISS

Further genes annotated to more specific terms (18):
- mlh1 (mutL homolog 1, colon cancer, nonpolyposis type 2 (E. coli))
- ska2 (spindle and kinetochore associated complex subunit 2)
- cep57l1 (centrosomal protein 57, like 1)
- knl1 (kinetochore scaffold 1)
- nuf2 (UF2 component of NDC80 kinetochore complex)
- ska3 (spindle and kinetochore associated complex subunit 3)
- abraxas1 (abraxas 1, BRCA1 A complex subunit)
- cenpe (centromere protein E)
- seh1l (SEH1-like (S. cerevisiae))
- cdca8 (cell division cycle associated 8)
- si:ch211-161h7.4 (si:ch211-161h7.4)
- aurkb (aurora kinase B)
- tex14 (testis expressed 14, intercellular bridge forming factor)
- znf207b (zinc finger protein 207, b)
- ska1 (spindle and kinetochore associated complex subunit 1)
- spdl1 (spindle apparatus coiled-coil protein 1)
- abraxas2 (abraxas 2, BRISC complex subunit)
- znf207a (zinc finger protein 207, a)

GO term: metaphase chromosome alignment
A chromosome localization process whereby chromosomes are positioned in a specific order and orientation at the metaphase plate (spindle equator), during chromosome segregation. This alignment ensures that each daughter cell will receive the correct number of chromosomes during cell division.
Identifier: GO:0051310
Parent terms: is a chromosome localization; part of nuclear chromosome segregation
Child terms with annotated genes: mitotic metaphase chromosome alignment (10); attachment of spindle microtubules to kinetochore (16); meiotic metaphase chromosome alignment (1)
